# Rarg (retinoic acid receptor, gamma)

Organism: Mus musculus
Source: TFLink, small- and large-scale evidence

Targets (31):
Cnot9 Cnr1 Col1a2 Cryab Ctnnb1 Cyp26a1 Fas Fli1 Flii Grip1 H1f0 Hoxb1 Hoxb4 Hoxd4 Il17a Lamb1 Lgals12 Mdk Ncoa2 Nkx2-1 Pcdha4 Pcp2 Pitx2 Pou5f1 Rara
Scd1 Tgfbr3 Tgm1 Tgm2 Trh Ucp1
